# mir449b

Organism: Homo sapiens
Source: Harmonizome dataset GeneRIF Biological Term Annotations
Set type: biological term
Association: gene-biological term associations from literature-supported statements describing functions of genes
Measurement: association by literature curation

Genes (7):
IFNB1, MIR449B, MIR449A, MIR34C, HDAC1, CCND1, E2F3
